GO term: endosome to plasma membrane protein transport
Species: Bos taurus
Database: Gene Ontology annotations
Description: The directed movement of proteins from the endosome to the plasma membrane in transport vesicles.
Identifier: GO:0099638
Parent terms: is a intracellular protein transport; is a endocytic recycling; is a establishment of protein localization to plasma membrane; is a protein localization to plasma membrane
Child terms with annotated genes: neurotransmitter receptor transport, endosome to plasma membrane (7)
Aspect: biological process
Evidence codes: IBA biological aspect of ancestor; IEA electronic annotation; ISS sequence or structural similarity

Genes annotated directly (3):
- RAB7A (RAB7A, member RAS oncogene family): involved in, ISS
- SORL1 (sortilin related receptor 1): involved in, IEA
- VPS35 (VPS35 retromer complex component): involved in, IBA

Further genes annotated to more specific terms (6):
ERBIN GRIP2 LRRC7 NSG1 RAB11A SCRIB
